# Aberrant Crypt Foci

Organism: Homo sapiens
Source: DisGeNET, all sources
Class: Finding

Score 0.3 or more (3):
- APC (APC regulator of Wnt signaling pathway)
- CTNNB1 (catenin beta 1)
- GCG (glucagon)

Score 0.1 to 0.3 (4):
FOS GSK3B MYC TGFB2

UMLS: C1879526
